# ZNF764 (zinc finger protein 764)

Organism: Homo sapiens
Source: ChEA3 tissue library, ovary
Content: genes co-expressed with the factor in samples of this tissue

Co-expressed genes (300):
DECR2, RP5-892F13.2, HS1BP3, RP11-120K18.3, CYP4F35P, VN1R20P, RBMS1P1, AP2A2, DBN1, RP11-822E23.4, VDAC1P12, MTND5P16, HOXC12, RP11-96J15.1, HMGB1P35, RP11-566K11.2, RP4-604A21.1, TPRX1P1, RPL12P5, RP1-48J14.1, OR4Q2, RP3-389A20.2, SIGLEC22P, RP11-597A11.3, KRT18P67,
PPP1R11P2, SIRT4, COX6A2, ACTN4P2, TAS2R60, AC092646.1, ENTPD4, BCL2L2, RP11-312J18.3, TSEN2P1, RP11-359I18.1, OR1H1P, PROP1, AC026248.1, CH507-210P18.3, SMARCE1P5, CTD-2132N18.3, TP53TG3C, HSD3B7, EXOSC3P2, USP17L13, RP1-34L19.1, RPL13AP6, GHSR, RP11-462H3.2,
RP11-534L6.3, RP11-157G21.2, PIGV, RP11-101E5.7, SGCG, LEUTX, NAGLU, TP53TG3E, NOL3, AC103564.6, ZNF524, CCNJL, HLA-W, DNAH17, TRAV21, DCAF8, RP11-75L1.2, RP11-613E4.5, CCDC187, OR8B7P, MTCYBP5, PSMG4, NDUFA9P1, SOX5P1, SMAD9,
EIF4A1P1, CDK5R1, PLEKHG3, USP17L17, SCAND2P, SLC66A1, OSTF1P1, REL, BRD7P1, LDLRAD2, GS1-115G20.2, CRIPTOP7, EEF1A1P32, RP11-807E13.3, CLEC3B, RP11-586D19.1, SPEM1, ARHGAP25, AC069513.1, PROSER3, MLXIP, FYRD1, EIF4EP5, GBGT1, TMEM204,
ARHGAP27, ABHD16B, RP11-144O23.22, GRK2, AC073850.6, TCL1A, MRGBP, LLNLF-176F2.1, SOX12, PMM1, IL17RA, TAS2R4, SLFNL1, DYNLL1P3, OR51B4, RP11-488L18.3, FPR2, JRK, CCDC142, DOK3, GU182352.1, ARHGEF1, ZNF354A, SCARA5, PABPC1L2A,
KMT2B, OR5A2, IL3RA, DMAC2, TMEM259, SIPA1, ATP5MC1P7, RGS8, WDR82P1, HDAC10, KLHL22, RP11-756P10.3, MTRF1LP2, PPP1R9B, TNRC18P1, CTNNBL1, CDK15, FAM81A, COL27A1, RP11-130L8.3, L34079.2, CALML5, JAK3, SUMO1P4, CTDP1,
CSK, RP11-613M10.9, TRBV7-2, AC087499.7, IGLV4-60, DENND4B, RP3-369A17.6, RP11-33I11.3, OGFOD3, LTC4S, RP11-493E3.1, CASKIN2, CLEC10A, VIPR1, ZNF142, FKBP8, ZFYVE28, GNB1, TRABD, CSNK1D, NDST2, ALDH16A1, LTB4R2, MED16, AC008850.3,
SLC9A5, BCAT2, SMARCAL1, YY2, CCDC140, ALOX15B, NEURL4, PNPLA6, TBC1D10C, CEP131, LCN6, TRGV9, VPS18, CFD, PGS1, CLEC16A, RNF215, LYVE1, KLHL17, REXO1, AP000687.1, GET4, RP1-228P16.7, SKI, TNIP2,
GINS4, RP11-467L19.11, PER1, NOD1, COX6B2, BNIP5, SBF1, SGSH, RP1-47A17.1, QTGAL, CPLANE2, FFAR4, TBC1D17, PKD1P6, GPR153, TMEM94, RPS3AP5, GLRX3P2, ZNF615, ATG4B, POLD4, TRIM41, CORO7, DGKQ, DNAH2,
GDF5-AS1, DENND1C, PTGES2, JMJD8, RASA3, ANKRD13D, PPP6R2, KRT8P37, RNF44, MTHFSD, STRN4, SLC19A1, RP11-10L12.2, MICAL1, KLHL25, RPSAP45, CYBC1, GPSM3, PTPN23, PRR12, AP4M1, KLHDC8B, NXPH3, ABC7-42404400C24.1, CACTIN,
ARID5A, RP11-1166P10.1, GJA4, NBEAL2, TTLL12, SH3GL1, MIEF2, PNKP, PLA2G6, UPF1, FAAP100, DBNL, MPO, HNRNPA1P21, CAPN10, MYO1G, KRT8P48, RPS2P1, SCIMP, CCAR1, LILRB2, MTND2P29, TOLLIP, CCM2, SLC25A10,
TAF9BP1, OR4F13P, VGLL3, PRR7, TMEM161A, CTC1, CEACAM4, SLC37A2, JMJD7-PLA2G4B, IKBKG, RBM22P2, ABTB1, PREX1, SCAP, RP11-568J23.1, FRRS1L, SEMA4D, FRAT1, EFS, MINK1, MAP3K11, MPND, ST20, SLC68A1, RING1
